abnormal bile duct morphology
Mus musculus (genes given as human orthologs), Harmonizome dataset MPO Gene-Phenotype Associations

any structural anomaly of the channels that secrete bile from the liver to the gall bladder and intestines (Mammalian Phenotype Ontology, MP_0002928)

Link: http://www.informatics.jax.org/searches/Phat.cgi?id=MP:0002928
Set type: phenotype
Association: gene-phenotype associations from phenotyping studies of knockout mice
Measurement: association by various assays depending on phenotype

Genes (28):
- ABCB4 (ATP binding cassette subfamily B member 4)
- ARL3 (ARF like GTPase 3)
- B9D1 (B9 domain containing 1)
- BICC1 (BicC family RNA binding protein 1)
- CHD2 (chromodomain helicase DNA binding protein 2)
- CYS1 (cystin 1)
- FOXM1 (forkhead box M1)
- GPBAR1 (G protein-coupled bile acid receptor 1)
- HES1 (hes family bHLH transcription factor 1)
- IFT88 (intraflagellar transport 88)
- JUN (Jun proto-oncogene, AP-1 transcription factor subunit)
- MAP3K14 (mitogen-activated protein kinase kinase kinase 14)
- MKS1 (MKS transition zone complex subunit 1)
- NCF1 (neutrophil cytosolic factor 1)
- NDFIP1 (Nedd4 family interacting protein 1)
- NOTCH2 (notch receptor 2)
- ONECUT1 (one cut homeobox 1)
- ONECUT2 (one cut homeobox 2)
- PDX1 (pancreatic and duodenal homeobox 1)
- PKD1 (polycystin 1, transient receptor potential channel interacting)
- PKD2 (polycystin 2, transient receptor potential cation channel)
- PKHD1 (PKHD1 ciliary IPT domain containing fibrocystin/polyductin)
- RELB (RELB proto-oncogene, NF-kB subunit)
- RPGRIP1L (RPGRIP1 like)
- RTN4RL1 (reticulon 4 receptor like 1)
- SOX17 (SRY-box transcription factor 17)
- THBS1 (thrombospondin 1)
- TNIP1 (TNFAIP3 interacting protein 1)
